# left ventricular cardiac muscle tissue morphogenesis (GO:0003220)

Organism: Rattus norvegicus
Source: miEAA, GO Annotations indirect mature

microRNAs (2):
- rno-miR-29a-3p
- rno-miR-146a-5p
